# negative regulation of optical nerve axon regeneration

Organism: Macaca mulatta
Source: Gene Ontology annotations
Aspect: biological process
Evidence codes: IEA electronic annotation

Any process that stops, prevents or reduces the frequency, rate or extent of optical nerve axon regeneration.

Genes annotated directly (1):
- RTCA (RNA 3'-terminal phosphate cyclase): involved in, IEA

Identifier: GO:1905592
Synonyms: down regulation of optical nerve axon regeneration; down-regulation of optical nerve axon regeneration; downregulation of optical nerve axon regeneration
Parent terms: is a negative regulation of axon regeneration; is a regulation of optical nerve axon regeneration
Regulates: negatively regulates optical nerve axon regeneration
